# adiphenine

Organism: Rattus norvegicus
Source: DrugCentral

Targets (6):
- Hrh1 (histamine receptor H 1): pIC50 4.77; gpcr
- Chrm1 (cholinergic receptor, muscarinic 1): pKd 7.45; gpcr
- Chrm4 (cholinergic receptor, muscarinic 4): pKd 7.45; gpcr
- Chrm5 (cholinergic receptor, muscarinic 5): pKd 7.45; gpcr
- Chrm3 (cholinergic receptor, muscarinic 3): pKd 7.45; gpcr
- Chrm2 (cholinergic receptor, muscarinic 2): pKd 7.45; gpcr
